Disease: liver cirrhosis
Species: Rattus norvegicus
Database: Rat Genome Database disease ontology annotations
Description: Liver disease in which the normal microcirculation, the gross vascular anatomy, and the hepatic architecture have been variably destroyed and altered with fibrous septa surrounding regenerated or regenerating parenchymal nodules.
Identifier: DOID:5082
Synonyms: cirrhosis; cirrhosis of liver; hepatic cirrhoses; Hepatic Cirrhosis; Hepatic Fibrosis; liver cirrhoses
Parent terms: is a liver disease; is a Fibrosis
Child terms with annotated genes: Alpers-Huttenlocher syndrome (3); hypermanganesemia with dystonia 1 (1); primary biliary cholangitis (114); alcoholic liver cirrhosis (47); Experimental Liver Cirrhosis (916); Banti's Syndrome (4); Cryptogenic Cirrhosis (1); HEPATORENOCARDIAC DEGENERATIVE FIBROSIS (1); Congenital Hepatic Fibrosis (5); Familial Cirrhosis (1)
Further genes annotated only to more specific terms: 873
Evidence codes: EXP inferred from experiment; IDA direct assay; IEP expression pattern; IMP mutant phenotype; ISO sequence orthology

Genes annotated directly (310):
- Adamts13: severity, ISO PMID:16689760
- Glul: severity, ISO PMID:30950843
- Jak2: severity, IEP PMID:26385087
- Lbp: IEP PMID:17918268
- Smad7: ISO PMID:25602745
- Fgf7: ISO from CTD PMID:17692400
- Plaur: disease progression, ISO PMID:22098627
- Bambi: ISO from CTD PMID:30097701
- Cxcl15: ISO from CTD PMID:15763341
- Drd4: disease progression, ISO PMID:23298155
- Mir222: ISO PMID:22267590
- Ager: ISO PMID:22669512
- Ccn2: ISO from CTD PMID:16652398 | ameliorates, IMP PMID:36469291; ISO PMID:26946098; ISO PMID:36469291
- Nppa: ISO from CTD PMID:15613622
- Casp8: ISO PMID:29105510
- Spp1 (secreted phosphoprotein 1): ISO from CTD PMID:16221502
- Mir223: ISO PMID:24595450; ISO PMID:25391771; ISO PMID:28646120 | severity, ISO PMID:28211229
- Hfe: ISO PMID:27816425
- C1qb: ISO from CTD PMID:26396155
- Vtn: ISO from CTD PMID:26396155
- Ccl2: IEP PMID:32626927; ISO from CTD PMID:20697377
- Hras: ISO PMID:7535324
- Igfbp2: ISO from CTD PMID:26396155
- Vim: ISO from CTD PMID:25226513
- Abcb11: severity, ISO PMID:29755014
- Il33: severity, ISO PMID:31053540; ISO PMID:31200771
- Tgm2: severity, ISO PMID:31200771 | treatment, ISO PMID:31200771
- Il6: ISO from CTD PMID:12830005
- Hgf: ISO from CTD PMID:17097021
- Muc17: IEP PMID:22172882
- Vcam1: IEP PMID:32626927
- Nqo1: treatment, IDA PMID:29078262
- Pdia6: ISO from ClinVar PMID:25741868
- Plod2: ISO from CTD PMID:26396155
- Rgn: ISO from CTD PMID:25226513
- Atp7b: ISO from CTD PMID:25134866; ISO from ClinVar PMID:25741868
- Irf5: ISO PMID:27942586 | severity, ISO PMID:27942586
- Dcdc2a (doublecortin domain containing 2a): ISO from ClinVar PMID:25557784
- Mir345: ISO from CTD PMID:36126797
- Pemt: ISO from CTD PMID:29416063
- Dgat1: treatment, ISO PMID:18000880
- Mical2: ISO from CTD PMID:32659284
- Mir30b: ISO from CTD PMID:22363424
- Becn1: ISO PMID:22895779
- Il1b: IEP PMID:32626927
- Slc13a4: ISO from CTD PMID:25226513
- Flt1 (Fms related receptor tyrosine kinase 1): IEP PMID:11981751; ISO from CTD PMID:11981751
- Cdh1: ISO from CTD PMID:32659284
- Icam1: IEP PMID:32626927 | susceptibility, ISO PMID:18233990
- Tnf: IEP PMID:32626927; ISO from CTD PMID:38685136 | severity, ISO PMID:19695831
- Il18bp: disease progression, ISO PMID:12462332
- Dhcr7 (7-dehydrocholesterol reductase): ISO from CTD PMID:24381012
- Azin1: ISO PMID:21586232; ISO PMID:23291631
- Mir155: ISO PMID:29420849
- RT1-Bb: susceptibility, ISO PMID:11336748
- Mir122 (microRNA 122): ISO PMID:27528885
- Cd36: ISO PMID:22648712
- Il1rl1: severity, ISO PMID:31200771
- Krt18: ISO from CTD PMID:20538000; ISO PMID:9011570 | severity, ISO PMID:29023872
- Mir126a: ISO PMID:22574900
- Mmp1: IDA PMID:16124044 | severity, IEP PMID:14606082
- Golm1: ISO PMID:21140449
- Gch1: IEP PMID:16799985
- Mir503 (microRNA 503): ISO from CTD PMID:22363424
- Shc1: ISO from CTD PMID:32659284
- Serpinh1: ISO from CTD PMID:24321339 | disease progression, ISO PMID:24295791; ISO PMID:25111595; ISO PMID:31612672 | treatment, ISO PMID:24295791; ISO PMID:32410640
- Stat3: ISO PMID:22687286
- Cldn1: severity, IEP PMID:21620107
- Npc1: ISO from CTD PMID:22216111
- Nfe2l2: ISO from CTD PMID:23793039 | treatment, IDA PMID:22732220
- Stat1: ISO from CTD PMID:17133483
- Adar: ameliorates, ISO PMID:29018269
- Smo: treatment, IMP PMID:22994359
- Hnf4a: ISO PMID:20876809
- Lox: ISO from CTD PMID:26396155
- Jag1 (jagged canonical Notch ligand 1): ISO from ClinVar PMID:11180599
- Vegfb: ISO from CTD PMID:39716576
- Foxo3: ISO from CTD PMID:33372984
- Mir200a: IEP PMID:32319630
- Pik3cg: treatment, IMP PMID:29323718
- Rgs2: IEP PMID:19003918
- Pgf: ISO PMID:21520176
- RT1-Ha: severity, ISO PMID:10203020
- Cd9: ISO from CTD PMID:26396155
- Nr1h4: severity, ISO PMID:19418582 | treatment, IEP PMID:30308196
- Arrb1: ISO from CTD PMID:26396155
- Il18: ISO PMID:12462332; ISO PMID:19740312 | severity, ISO PMID:19740312
- Pdgfa: ISO from ClinVar PMID:25741868
- F3: ISO from CTD PMID:10216089; ISO PMID:21037076 | severity, ISO PMID:28883694; ISO PMID:9863491 | treatment, IMP PMID:34045968; ISO PMID:15946135
- Igf1: ISO from CTD PMID:38685136
- Vegfc: ISO PMID:18544126
- Mthfr: susceptibility, ISO PMID:25987440
- Axin1: ISO PMID:31514071
- Tgfb2: ISO PMID:30686515
- C5: disease progression, ISO PMID:15995705
- Mettl3: ISO from CTD PMID:37236586
- Parp1 (poly (ADP-ribose) polymerase 1): ISO PMID:25755481
- Obp3: EXP from CTD PMID:25226513
- Pdcd10: ISO PMID:32186778
- Cyp27a1: ISO from CTD PMID:24381012
- Lgals3: ISO PMID:16549783
- Vash1: ISO PMID:24390792 | treatment, ISO PMID:24390792
- Cnr1: ISO from CTD PMID:11433348
- Mrtfa (myocardin related transcription factor A): ISO from CTD PMID:33779332 | ameliorates, ISO PMID:26693892
- Fubp1: ISO PMID:25995247
- Pdgfd: IEP PMID:17397961
- Ccl5: severity, ISO PMID:20978355; ISO PMID:28011329 | treatment, ISO PMID:28011329
- Cd14: ISO from CTD PMID:20353583
- Asl: ISO from ClinVar PMID:11747432
- Fgf19: ISO from CTD PMID:28673684
- Mttp: ISO from ClinVar PMID:25741868
- Col5a2: ISO from CTD PMID:26396155
- Fbn1: IEP PMID:14661032; ISO from CTD PMID:26396155
- Focad: ISO from CTD PMID:35864190
- Slc22a30: ISO from CTD PMID:25226513
- Spag9: ISO PMID:29344208
- Tlr3: susceptibility, ISO PMID:26024592
- Rfxap: ISO from ClinVar PMID:22390233
- Fgfr4: ISO PMID:25860955
- Igf1r: susceptibility, ISO PMID:24758241
- Ido2: ISO from CTD PMID:32289347
- Ccr1: ISO PMID:19280268
- Polg: ISO from ClinVar PMID:11431686
- Atm: ISO from CTD PMID:36526012
- Mpo: disease progression, ISO PMID:19731237
- F5: ISO from CTD PMID:18485088 | disease progression, ISO PMID:10520855 | susceptibility, ISO PMID:26226452
- P2rx7: ISO from CTD PMID:32721574
- Cxcl14: ISO from CTD PMID:33069761
- Trpm7: ISO from CTD PMID:25150141
- Igf2: severity, ISO PMID:28650518
- Mir193a: ISO PMID:24330766
- Col3a1 (collagen type III alpha 1 chain): ISO from CTD PMID:11167689
- Anks6: ISO from CTD PMID:23793029
- Ifng: ISO PMID:12389079; ISO PMID:21664391
- Mgll (monoglyceride lipase): ISO from CTD PMID:30301768
- Col1a1: ISO from CTD PMID:21863215
- Krt8: ISO PMID:11372009; ISO PMID:15368451; ISO from CTD PMID:20538000
- Serpine1: susceptibility, ISO PMID:25987440
- Hsd11b2: ISO from CTD PMID:15199296
- Rela: IEP PMID:32626927
- Sod2: ISO from CTD PMID:32659284 | disease progression, ISO PMID:19731237
- Cyba: ISO from CTD PMID:25226513
- Serpina6: ISO from CTD PMID:25226513
- Edn1: IEP PMID:20628429
- Azgp1: IEP PMID:26902423; ISO PMID:22625427
- Igfbp1: ISO from CTD PMID:26396155
- Eln: severity, IEP PMID:22223197
- Hp: ISO PMID:21806828
- Mapk14: exacerbates, ISO PMID:23271722
- Agt: IEP PMID:21873937; ISO from CTD PMID:15613622
- Tagln2: ISO from CTD PMID:25226513
- Myc: ISO PMID:23770341
- Gstm1: IEP PMID:20141739; ISO PMID:26548378
- Klf5: ISO from CTD PMID:33549628
- Pmm2: ISO from ClinVar PMID:10571956
- Grk2: ISO PMID:17256744; ISO PMID:23742775
- Tmem67: ISO from ClinVar PMID:19466712; ISO from CTD PMID:19508969
- Slc22a8: ISO from CTD PMID:25226513
- Cpeb4: ISO PMID:26627607
- Pecam1: ISO PMID:22465620
- Gstt1: ISO PMID:26548378
- Mir145: IEP PMID:27289031
- Ccnd2: ISO PMID:33320844
- Loxl1: ISO from CTD PMID:30097701
- Acta2: ISO from CTD PMID:24239723
- Trmu: ISO from ClinVar PMID:19732863
- Gdf1: disease progression, ISO PMID:36268984
- Gclc (glutamate-cysteine ligase, catalytic subunit): IMP PMID:22942279
- Thpol1: ISO PMID:9794189
- Mir21: ameliorates, ISO PMID:26946098 | disease progression, ISO PMID:20625373; ISO PMID:30147020 | onset, IEP PMID:27320964 | treatment, IEP PMID:30419452
- Itih4: ISO PMID:24836184
- Il10: ISO PMID:26909998 | severity, ISO PMID:27660094
- Ace: ISO PMID:29085215 | severity, ISO PMID:19456900 | treatment, IEP PMID:28822808; IEP PMID:29335866
- Yy1: ISO from ClinVar PMID:25741868
- Slc6a4: susceptibility, ISO PMID:11236836
- Pot1: ISO from ClinVar PMID:25741868
- Casp3: ISO PMID:29105510
- Atp8b1 (ATPase phospholipid transporting 8B1): ISO from ClinVar
- Smad3: ISO from CTD PMID:21605584
- Mir30c1: ISO from CTD PMID:22363424
- Pcolce: ISO from CTD PMID:26396155
- Tnfrsf1b: ISO from CTD PMID:20353583
- Unc93b1: ISO from CTD PMID:25226513
- Cxcl10 (C-X-C motif chemokine ligand 10): ISO PMID:11418676 | disease progression, ISO PMID:29105936 | severity, ISO PMID:28067328
- Arnt: ISO from CTD PMID:22271822
- Ren: ISO from CTD PMID:15613622
- F2r: ISO from CTD PMID:21037076
- Akap12 (A-kinase anchoring protein 12): IEP PMID:23925424
- Egr1: IEP PMID:22292946
- Xrcc1: susceptibility, ISO PMID:23454624; ISO PMID:24018491; ISO PMID:29935355
- Nppb: ISO PMID:9350073 | severity, ISO PMID:23940514
- Entpd2: ISO PMID:15651265
- Gpc3: ISO PMID:28801286
- Pdgfb: IEP PMID:22407906; IEP PMID:22539040
- Alad: IEP PMID:6848403; ISO from CTD PMID:25226513
- Lpcat2 (lysophosphatidylcholine acyltransferase 2): treatment, IEP PMID:23851051
- Adipoq: severity, ISO PMID:16115302
- Cnr2: ISO from CTD PMID:15765409
- Gp1ba: treatment, ISO PMID:31851564
- Adra1a (adrenoceptor alpha 1A): ISO from CTD PMID:16782692
- Ifna1: ISO from CTD PMID:18665156
- Gpt: severity, ISO PMID:30665287
- Ggt1: ISO PMID:15997630 | disease progression, ISO PMID:27793641 | severity, ISO PMID:25254524
- Rad50: treatment, IDA PMID:21893185
- Il21: exacerbates, ISO PMID:24611989
- Atg5: ISO from CTD PMID:33549628
- Tgfb1: ISO from CTD PMID:21037076; ISO PMID:30686515
- Tlr4: IEP PMID:27061671; ISO PMID:12610323 | treatment, IEP PMID:26809353; IMP PMID:32626927; ISO PMID:20006396
- Csf1r: exacerbates, ISO PMID:26437001
- Phkg2: ISO PMID:9384616
- A2m: ISO from CTD PMID:26396155
- Mbl2: severity, ISO PMID:20570631 | susceptibility, ISO PMID:26857650
- F2: ISO from CTD PMID:10216089 | severity, ISO PMID:15726661; ISO PMID:29768734; ISO PMID:9863491
- Alb: ISO from CTD PMID:17977396 | disease progression, ISO PMID:23285146
- Pex6 (peroxisomal biogenesis factor 6): ISO from ClinVar PMID:15542397
- Vegfa: ISO from CTD PMID:11981751; ISO PMID:18544126; ISO PMID:26627607
- Hif1a: ISO from CTD PMID:36126797
- Rbp4: severity, ISO PMID:17337499
- Adipor2: ISO PMID:17006986
- Arrb2: ISO PMID:17256744; ISO from CTD PMID:39197505
- Chrm3: ISO from CTD PMID:20197374
- Lamc2: ISO from CTD PMID:26396155
- Mmp13 (matrix metallopeptidase 13): ISO PMID:21382168
- Crp: ISO PMID:21806828
- Plau: ISO from CTD PMID:18481824
- Pten (phosphatase and tensin homolog): ISO from CTD PMID:26023714; ISO PMID:31907686
- Tfam: ISO from CTD PMID:38241915
- Cp: ISO from CTD PMID:25226513
- Abcb4: ISO from CTD PMID:18221819; ISO from ClinVar PMID:25741868 | severity, ISO PMID:18482588 | susceptibility, ISO PMID:19467940
- Jak1: treatment, ISO PMID:27439782
- Ptn: IEP PMID:18381592
- Ephb2: ameliorates, ISO PMID:25784101
- Mir203: ISO from CTD PMID:32659284
- Apoa1: ISO PMID:27106140
- Lgals1 (galectin 1): ISO from CTD PMID:26396155
- Mir200b: treatment, ISO PMID:28634212
- Mir764: ISO from CTD PMID:22363424
- Lum: ISO from CTD PMID:26396155
- Cenpc: ISO PMID:25220385
- Mir30c2: ISO from CTD PMID:22363424
- Ahr: ISO from CTD PMID:29416063
- Slc30a10: ISO from CTD PMID:22926781
- Mir30a: ISO PMID:29587268
- Ptgs2: severity, ISO PMID:29109031
- Slc17a2: ISO from CTD PMID:25226513
- Ifnl3: treatment, ISO PMID:23145809
- Tlr2 (toll-like receptor 2): ISO PMID:24815695
- Thbs1: ISO from CTD PMID:18407596
- Slc25a13: ISO from ClinVar PMID:10369257
- Jund: ISO from CTD PMID:17133482
- Serping1: ISO from CTD PMID:26396155
- Wdr35: IEP PMID:18472094; ISO from ClinVar PMID:25741868
- Sparc: ISO from CTD PMID:23408952
- Gli3: ISO PMID:32319630
- RT1-Db1: susceptibility, ISO PMID:11336748
- Serpina1: ISO from CTD PMID:20511674; ISO PMID:20522742
- Reln: ISO PMID:18449964
- Klkb1: IEP PMID:14986822
- Mir29a: ISO from CTD PMID:38685136
- Il27: ISO PMID:22230324
- Cyp2r1: ISO from CTD PMID:24381012
- Cd163: ISO PMID:26339412 | exacerbates, ISO PMID:24623375
- Tgfbr1: ISO from CTD PMID:28560358
- Tug1: ISO from CTD PMID:37582412
- Mir221: ISO PMID:22267590
- Kdr: disease progression, ISO PMID:27323788
- Itgb6: disease progression, ISO PMID:18221819
- Reg3b: ISO PMID:10550309
- Vdr (vitamin D receptor): ISO PMID:23622244 | severity, ISO PMID:30218108; ISO PMID:30683615
- Fah: IMP PMID:27510266; ISO from ClinVar PMID:11476670
- Cyp3a9: IEP PMID:17973928
- Mmp2: ISO from CTD PMID:15763341 | treatment, IEP PMID:23411180
- Tfpi: ISO PMID:23841464
- Ldlr: ISO from CTD PMID:36108984
- Lpcat1 (lysophosphatidylcholine acyltransferase 1): treatment, IEP PMID:23851051
- Muc2 (mucin 2, oligomeric mucus/gel-forming): IEP PMID:22172882
- Il2: treatment, ISO PMID:29698570
- Pdia3: IEP PMID:24562544 | severity, ISO PMID:24562544
- Nos3: IEP PMID:10535886 | treatment, IDA PMID:12759254
- Vwf: ISO PMID:30609442; ISO PMID:31077821; ISO PMID:8477909 | treatment, ISO PMID:26972567
- Mir146a: ISO PMID:25805734 | exacerbates, ISO PMID:31086599
- Pnpla3: ISO PMID:20648474 | disease progression, ISO PMID:29674183 | severity, ISO PMID:31377187
- Mki67: ISO from CTD PMID:39716576
- Egfr: severity, ISO PMID:28650518
- Farsb: ISO from ClinVar
- Fgfr2: ISO from CTD PMID:17692400
- Spint1: IEP PMID:15086199
- Gc: ISO from CTD PMID:24381012
- Col1a2: ISO from CTD PMID:26396155
- Cyp1a2 (cytochrome P450, family 1, subfamily a, polypeptide 2): ISO from CTD PMID:27565560
- Ctnnb1: ISO from CTD PMID:21047994
- Mir875: ISO from CTD PMID:31617598
- Pvt1: ISO from CTD PMID:38685136
- Hdac2: ISO from CTD PMID:27396813
- Cpeb1: ISO PMID:26627607
- Cygb (cytoglobin): IEP PMID:11320098; IMP PMID:16581302
- Mir152: ISO PMID:31258681
- Fgf2: ISO from CTD PMID:17093919
- Mir153: ISO from CTD PMID:22363424
- Commd1: ISO from CTD PMID:17919502
- Postn: ISO from CTD PMID:32344006
- Lgals3bp (galectin 3 binding protein): ISO from CTD PMID:26396155
- RT1-Ba: susceptibility, ISO PMID:17845309; ISO PMID:23321320
- Map1lc3a: ISO PMID:22895779
- Socs1: exacerbates, ISO PMID:30097285
- Casp9: ISO PMID:29105510
- Fah<em15Dlli-/->: IMP PMID:27510266
- Hhip: ISO PMID:19815628
- Pkhd1: ISO PMID:17519956
- Dnmt1: IEP PMID:24211420

Shown not to apply (2):
- Il10 : no association, ISO PMID:26909998; ISO PMID:27660094
- Ace : no association, ISO PMID:26681055
